protein localization to centrosome (GO:0071539)
Drosophila melanogaster, FlyEnrichr library GO Biological Process GeneRIF

Set type: genes linked to the term through PubMed papers that mention both

Genes (18):
- ana2 (anastral spindle 2)
- aPKC (atypical protein kinase C)
- asun (asunder)
- baz (bazooka)
- chb (chromosome bows)
- cnn (centrosomin)
- ctp (cut up)
- CycA (Cyclin A)
- Klp10A (Kinesin-like protein at 10A)
- Lis-1 (Lissencephaly-1)
- mud (mushroom body defect)
- Ote (Otefin)
- par-1 (par-1)
- pav (pavarotti)
- polo (polo)
- spag4 (sperm-associated antigen 4)
- tum (tumbleweed)
- yuri (yuri gagarin)
